GO term: autonomic nervous system development
Species: Rattus norvegicus
Database: Gene Ontology annotations
Description: The process whose specific outcome is the progression of the autonomic nervous system over time, from its formation to the mature structure. The autonomic nervous system is composed of neurons that are not under conscious control, and is comprised of two antagonistic components, the sympathetic and parasympathetic nervous systems. The autonomic nervous system regulates key functions including the activity of the cardiac (heart) muscle, smooth muscles (e.g. of the gut), and glands.
Identifier: GO:0048483
Parent terms: is a system development; is a animal gross anatomical part developmental process; part of nervous system development
Child terms with annotated genes: postganglionic parasympathetic fiber development (2); enteric nervous system development (15); sympathetic nervous system development (24); parasympathetic nervous system development (22); cardiac neuron differentiation (1); neural crest cell migration involved in autonomic nervous system development (7)
Aspect: biological process
Evidence codes: ISO sequence orthology

Genes annotated directly (3):
- Gbx2 (gastrulation brain homeobox 2): acts upstream of or within, ISO
- Phox2b (paired-like homeobox 2b): involved in, ISO
- Prlh (prolactin releasing hormone): acts upstream of or within, ISO

Further genes annotated to more specific terms (49):
- Tfap2b (transcription factor AP-2 beta)
- Plxna4 (plexin A4)
- Kif26a (kinesin family member 26A)
- Vcam1 (vascular cell adhesion molecule 1)
- Sox8 (SRY-box transcription factor 8)
- Ctnnb1 (catenin beta 1)
- Fn1 (fibronectin 1)
- Nf1 (neurofibromin 1)
- Nrp1 (neuropilin 1)
- Sox10 (SRY-box transcription factor 10)
- Nrp2 (neuropilin 2)
- Hoxa1 (homeobox A1)
- Slc6a4 (solute carrier family 6 member 4)
- Sema3a (semaphorin 3A)
- Sema3f (semaphorin 3F)
- Hes3 (hes family bHLH transcription factor 3)
- Ntrk1 (neurotrophic receptor tyrosine kinase 1)
- Smo (smoothened, frizzled class receptor)
- Phox2a (paired-like homeobox 2a)
- Hoxb1 (homeo box B1)
- Ednra (endothelin receptor type A)
- Fzd3 (frizzled class receptor 3)
- Gfra3 (GDNF family receptor alpha 3)
- Hoxb2 (homeobox B2)
- Hand2 (heart and neural crest derivatives expressed 2)
- Hes1 (hes family bHLH transcription factor 1)
- Adarb1 (adenosine deaminase, RNA-specific, B1)
- Tlx2 (T-cell leukemia homeobox 2)
- Tp63 (tumor protein p63)
- Ret (ret proto-oncogene)
- Hlx (H2.0-like homeobox)
- Egr2 (early growth response 2)
- Sox4 (SRY-box transcription factor 4)
- Ednrb (endothelin receptor type B)
- Six1 (SIX homeobox 1)
- Tfap2a (transcription factor AP-2 alpha)
- Gdnf (glial cell derived neurotrophic factor)
- Erbb2 (erb-b2 receptor tyrosine kinase 2)
- Nav2 (neuron navigator 2)
- Gfap (glial fibrillary acidic protein)
- Ascl1 (achaete-scute family bHLH transcription factor 1)
- Tbx1 (T-box transcription factor 1)
- Sox11 (SRY-box transcription factor 11)
- Gata3 (GATA binding protein 3)
- Insm1 (INSM transcriptional repressor 1)
- Ntf3 (neurotrophin 3)
- Phactr4 (phosphatase and actin regulator 4)
- Plxna3 (plexin A3)
- Ackr3 (atypical chemokine receptor 3)
